PMC3139189 F1
Homo sapiens, Enrichr library PFOCR Pathways 2023

Study: PMC3139189
Set type: genes read from a pathway figure of a published paper
Resource: https://pfocr.wikipathways.org/

Genes (9):
- BAD (BCL2 associated agonist of cell death)
- BAX (BCL2 associated X, apoptosis regulator)
- BIK (BCL2 interacting killer)
- BMF (Bcl2 modifying factor)
- BOK (BCL2 family apoptosis regulator BOK)
- CAD (carbamoyl-phosphate synthetase 2, aspartate transcarbamylase, and dihydroorotase)
- CASP3 (caspase 3)
- CASP9 (caspase 9)
- DIABLO (diablo IAP-binding mitochondrial protein)
